# reticulophagy

Organism: Mus musculus
Source: Gene Ontology annotations
Aspect: biological process
Evidence codes: IBA biological aspect of ancestor; IDA direct assay; IEA electronic annotation; IMP mutant phenotype; ISO sequence orthology; ISS sequence or structural similarity

The selective autohagy process in which parts of the endoplasmic reticulum are loaded into autophagosomes, delivered to the vacuole, and degraded in response to changing cellular conditions.

Genes annotated directly (14):
- Bnip3 (BCL2/adenovirus E1B interacting protein 3): involved in, IBA; IEA; ISO
- Ddrgk1 (DDRGK domain containing 1): involved in, ISS; IEA; ISO
- Gabarap (gamma-aminobutyric acid receptor associated protein): involved in, IEA; ISO
- Rb1cc1 (RB1-inducible coiled-coil 1): acts upstream of or within, IMP PMID:31006538 | involved in, IBA
- Retreg1 (reticulophagy regulator 1): acts upstream of or within, IDA PMID:34338405; IMP PMID:34338405 | involved in, IMP PMID:26040720; IEA; IBA; ISO
- Retreg2 (reticulophagy regulator family member 2): acts upstream of or within, IDA PMID:34338405; IMP PMID:34338405 | involved in, IBA
- Retreg3 (reticulophagy regulator family member 3): acts upstream of or within, IDA PMID:34338405; IMP PMID:34338405 | involved in, IEA; ISO
- Sting1 (stimulator of interferon response cGAMP interactor 1): involved in, IDA PMID:29056340; IBA
- Tex264 (testis expressed gene 264 ER-phagy receptor): acts upstream of or within, ISO PMID:31006538 | involved in, IBA
- Uba5 (ubiquitin-like modifier activating enzyme 5): involved in, ISS; IEA; ISO
- Ubac2 (ubiquitin associated domain containing 2): involved in, IEA; ISO
- Ufc1 (ubiquitin-fold modifier conjugating enzyme 1): involved in, ISS; IBA; IEA; ISO
- Ufl1 (UFM1 specific ligase 1): involved in, ISS; IBA; IEA; ISO
- Ufm1 (ubiquitin-fold modifier 1): involved in, ISS; IBA; IEA; ISO

Genes annotated directly: involved in, IBA (9):
Ulk1, Snx30, Atg2b, Atg9a, Ulk2, Atg2a, Atg9b, Ulk3, Snx7

Identifier: GO:0061709
Synonyms: autophagy of the endoplasmic reticulum; autophagy of the ER; endoplasmic reticulum autophagy; ER autophagy; ER-phagy
Parent terms: is a macroautophagy
